Organism: Mus musculus
Source: MSigDB 2026.2.Mm, Mammalian Phenotype Ontology

Members (47):
- Abhd15 (abhydrolase domain containing 15)
- Adig (adipogenin)
- Akr1b7 (aldo-keto reductase family 1, member B7)
- Apmap (adipocyte plasma membrane associated protein)
- Aqp7 (aquaporin 7)
- Arhgef11 (Rho guanine nucleotide exchange factor 11)
- Bscl2 (BSCL2 lipid droplet biogenesis associated, seipin)
- Ccdc92 (coiled-coil domain containing 92)
- Coprs (coordinator of PRMT5, differentiation stimulator)
- Crtc3 (CREB regulated transcription coactivator 3)
- Cyth3 (cytohesin 3)
- Dbi (diazepam binding inhibitor)
- Ddit3 (DNA-damage inducible transcript 3)
- Ecscr (endothelial cell surface expressed chemotaxis and apoptosis regulator)
- Eif4ebp1 (eukaryotic translation initiation factor 4E binding protein 1)
- Fam13a (family with sequence similarity 13, member A)
- Ffar4 (free fatty acid receptor 4)
- Fgf21 (fibroblast growth factor 21)
- G0s2 (G0/G1 switch gene 2)
- Irx3 (Iroquois related homeobox 3)
- Jmjd8 (jumonji domain containing 8)
- Kbtbd2 (kelch repeat and BTB (POZ) domain containing 2)
- Lepr (leptin receptor)
- Lgals12 (lectin, galactose binding, soluble 12)
- Lipe (lipase E, hormone sensitive type)
- Lpin1 (lipin 1)
- Mc4r (melanocortin 4 receptor)
- Ncor2 (nuclear receptor co-repressor 2)
- Ninj2 (ninjurin 2)
- Nlrp3 (NLR family, pyrin domain containing 3)
- Nr2c2 (nuclear receptor subfamily 2, group C, member 2)
- Osmr (oncostatin M receptor)
- Pck1 (phosphoenolpyruvate carboxykinase 1, cytosolic)
- Plaat3 (phospholipase A and acyltransferase 3)
- Plin3 (perilipin 3)
- Pparg (peroxisome proliferator activated receptor gamma)
- Prdx3 (peroxiredoxin 3)
- Prkag2 (protein kinase, AMP-activated, gamma 2 non-catalytic subunit)
- Prxl2a (peroxiredoxin like 2A)
- Retnlb (resistin like beta)
- Rhbdf2 (rhomboid 5 homolog 2)
- Sat1 (spermidine/spermine N1-acetyl transferase 1)
- Selenov (selenoprotein V)
- Serpina3c (serine (or cysteine) peptidase inhibitor, clade A, member 3C)
- Sorbs1 (sorbin and SH3 domain containing 1)
- Sugct (succinyl-CoA glutarate-CoA transferase)
- Tchp (trichoplein, keratin filament binding)

Set: MP_ABNORMAL_WHITE_ADIPOSE_TISSUE_PHYSIOLOGY
any functional anomaly in the connective tissue consisting of fat-storing cells and arranged in lobular groups or along minor blood vessels
Exact source: MP:0005670
